Organism: Xenopus tropicalis
Source: Alliance of Genome Resources disease annotations
Evidence codes: IEA electronic annotation

Associated genes (1):
- iba57 (IBA57, iron-sulfur cluster assembly): implicated via orthology, IEA based on IBA57 (Hsa)

Disease: hereditary spastic paraplegia 74
A hereditary spastic paraplegia that has material basis in mutation in the IBA57 gene on chromosome 1q42.
Identifier: DOID:0110819
Synonyms: autosomal recessive spastic paraplegia 74; SPG74
Parent terms: is a autosomal recessive disease; is a hereditary spastic paraplegia
